Organism: Arabidopsis thaliana
Source: Plant Cistrome DAP-seq (O'Malley et al. 2016) (part 1 of 2)
Assay: DAP-seq on native, methylated leaf genomic DNA
Peaks: 14595
Target rule: peak summit from 1,000 bp upstream to 200 bp downstream of the gene start

Genes with a peak near their start (4949):
PYL3, AT1G69760, NAS2, XERO1, AT2G34190, FEI1, AT1G74490, AT5G66053, EMB3126, AT2G43320, AT2G27505, AT1G64820, AT1G32920, AT1G77500, AT4G36050, AT5G53570, CYP81D3, AT3G10415, ATA27, AT2G33180, AT3G62650, LON4, AT5G40640, AT1G06135, AT3G15640,
AT3G51750, CDC48B, EDA9, ENOC, AT2G47660, AT3G49190, AT2G28780, RGLG2, LpxA, AT3G59490, AT5G22545, CPK20, AT1G77810, AT4G01703, AT5G67000, AT3G22510, AT2G07360, AT3G62450, AT4G21820, CAD5, AT3G11630, ASB1, GRF5, LBD37, ANNAT1,
AT5G07870, SDD1, TOPP7, AT4G24110, STN1, AT1G56220, AT5G04710, ACS7, CRF4, SPT, AT5G11610, AT4G05430, AT5G43870, AT1G56165, AT5G19970, GRP20, AT1G12130, RD26, KNU, PUCHI, AT1G49450, AT1G02350, ACR6, EMB1674, AT5G40500,
SHI, PRR1, AT5G66710, AT1G05380, AT3G03290, NAC025, AT2G12880, AT5G26600, POP4, AT1G77370, CPUORF7, AT3G12390, PP2CA, ZIF1, AT5G48650, SCPL49, AT4G02900, UBC16, AT5G57300, TAF4, AT3G13510, MSL9, AT5G42960, AT4G21930, CIPK12,
AT5G59840, CH1, AT3G45680, AT2G25870, AT3G12150, HEMA1, UGT85A4, AT4G08230, UGT72B3, PSAH-1, MIR168b, CYP86A7, AT2G34310, ATRAD17, DTA2, FMO, AT1G03610, At17.1, AT1G60630, ACLB-1, MEF29, AT4G13160, AT3G58700, AT1G29000, AT3G07350,
AT4G15075, AGL101, AT4G10940, AT5G58990, AT2G35380, AT1G01840, SKOR, TOE2, AT5G54880, CPN20, AT5G28740, ABCB18, MGD1, AT3G59460, AT4G02405, AT2G45020, AT3G05130, ATE1, MIR398c, WNK6, AT3G53040, AT5G39530, AT2G23100, RPL23AA, ZYP1a,
KCS7, PHB5, AT3G27420, EDA1, bZIP52, EMB1135, AT3G55680, RABA2b, AT1G14220, AT3G02645, AT5G13880, AT5G07810, GRP16, AT3G24518, AT3G50651, RKD5, PYL2, AT2G35880, AT1G71000, ALDH5F1, AT3G07010, AT5G11680, AT1G23130, AT1G75620, AT1G30430,
AT3G24612, AT1G62305, FTSZ2-1, AT5G03285, AT1G65160, APS3, CEP3, PHYD, GPX5, AT2G44320, AT5G43660, CYP84A4, CSLA10, CRT3, AT2G25890, WRKY51, LCR69, AT5G46990, AT5G66440, GCL1, AT4G14500, AT4G33170, PAL4, AT4G17098, ATSPO11-1,
AT5G12950, MIR417, Hrd1B, AT5G18470, AT4G33490, AT1G59910, bZIP44, AT2G30150, AT2G16240, AT5G42200, AT4G16162, AT5G40340, AT1G18990, AT2G14870, BGLU19, AT4G08867, AT1G48430, STP6, AT1G79260, AT5G16350, AT4G40050, AT4G18150, AT5G25990, PSRP4, AT4G33840,
AT3G15350, AT2G31985, AT5G52850, AT3G26750, JAL33, NIG1, AT1G68620, SPL7, AT2G16200, AT4G09965, DAC, AT1G20875, AT1G03030, PDH-E1 BETA, AT5G60560, AT1G06990, AT3G22275, AT1G18210, Lhca6, AT4G36190, AT1G74929, SMO2-1, AT2G36571, TBL2, AT4G25260,
AT1G28280, FLS2, AT3G56920, AT3G21945, AT4G33550, AT5G04610, AT4G27745, AT5G23890, AT1G19040, AT5G45790, SMT2, AT5G55290, AT4G11320, AT4G18260, AT4G09630, scpl39, COPT1, NUDX14, AT1G02670, AT5G44520, HEC1, AT3G61420, AT3G54510, PMSR4, MIOX2,
AT1G73480, AT2G38465, FLA10, AT5G50970, AT5G42957, FRO2, PSBQA, AT1G21370, AT5G26200, AT2G43550, AT3G58640, AT1G71170, AT3G19540, AT5G51780, AT3G57680, AT3G62240, AT4G05070, AT2G34238, AT1G58420, AT1G71070, AT3G44790, AT5G53030, BAG1, AT1G65032, AT5G59020,
AT2G45590, AT1G54670, UNE18, DFC, AT3G14560, UGT73B5, AT5G03380, AT2G21510, AT2G41200, AT3G15250, IQD5, AT3G17740, AT1G07920, AT4G16380, AT2G41830, AT5G44585, DBR1, AT1G30795, AT1G19210, AT4G17612, AT4G04690, MTP11, AT2G20870, MES13, AT1G60560,
RPL9, LIG6, FBW2, AT3G10015, AT1G75200, AT1G11970, AT3G05625, AT4G19380, WAVH2, A/N-InvB, AT2G16005, AT3G60200, AT4G24070, AT4G16195, TOC120, AT5G25790, AT1G22600, AT5G51055, AT5G33439, LCAT3, AT1G04930, AT5G49530, AT4G16930, AT2G14850, WDR5a,
AT3G13610, AT1G52720, AT4G22180, MAX2, AT4G16748, AT5G01320, AT3G46810, AT3G14430, TRX1, AT2G25460, AT2G16980, AtLEA4-1, AT3G56010, AT5G11970, ORG1, AT1G33350, AT5G47610, AT3G02100, HSD5, AT5G61345, AT3G18950, PDIL1-3, AT1G61020, AT3G48660, VPS46.2,
LSM6B, AT4G14490, AT1G03280, AT5G66910, AT3G51670, AT3G15870, AT5G21378, EXPA15, AT1G65900, AT4G09970, AT5G66120, ALDH3H1, AT5G37620, AT1G03730, AT1G77030, IDD1, AT4G28140, AT1G03740, RGP3, AT3G47800, AT4G33890, JAZ1, AT1G27670, AT5G48385, AT5G05070,
AT5G05985, BEL10, AT3G62528, AT3G02715, AT4G30240, AGL67, AT3G15605, TPPH, AT1G62935, AT1G18320, AT1G13840, RABG3d, AT2G46200, AT2G30530, AT1G09880, AT3G11450, FRI, ARL1, RRA1, AT2G48075, AT5G22970, DPE1, AT5G02070, AT1G20015, AT3G44704,
AT1G33080, AT5G65170, IAA5, AT3G50180, AT1G19650, VTI1B, UBQ6, BEN1, AT5G21100, MIRO2, AT2G38905, GH9A3, AT5G66080, RIC7, AT1G51920, AT1G76070, AT3G05440, MS1, UGT85A5, AT3G14280, AT1G12630, PSBQ-2, AT2G22590, PYE, AT3G21371,
AT3G31068, PDF1, RSH4, AT4G12005, AT5G67510, SPA1, EMB25, AT3G53600, AT1G44790, AT1G12380, ALDH7B4, AT1G15120, DER2.1, AT4G23103, TPS7, AT4G28025, AT3G12835, AT4G27415, MAPKKK19, AT4G27530, PHS2, AT4G25510, PRORP3, AT3G15430, AT4G33980,
AT5G16375, AT3G02120, AT3G03210, AT3G15220, AT5G07760, AT3G49440, AXS1, TDR1, PLA2-GAMMA, AT5G27890, ATTPS6, AT5G10990, AT4G29710, AT1G61540, AT1G54120, AT2G46170, AT1G73240, AT3G44326, AT3G07760, NDPK3, AT1G62310, AT3G27325, AT3G11110, AT5G57410, AT3G53400,
SHB1, AT1G73970, RVE1, AT2G20470, AT4G33945, LIF2, PSRP5, NCBP, CLE26, AT2G22530, ABO6, AT5G10150, PHT1;7, AT5G43550, AT4G16270, ERD2, AT5G17190, AT1G31790, CLPP5, AT4G05475, AT5G05113, AT4G32272, NAC023, HOG1, LHCB2.3,
AT1G09480, scpl37, AT3G15920, FRB1, AT2G34810, ABCG14, AT3G24093, MIR396b, SAMDC, AT1G64142, ROPGEF1, IPT3, JAZ7, ASA1, AT5G13917, AT3G54360, HMT3, AT2G40910, SKS2, PUB19, AT1G62150, ELM1, MIR845a, AT3G08790, AT1G54860,
AT5G55070, AT3G53402, CRF6, AT1G12800, AT5G42146, ABCA10, AT1G11960, AT5G55840, IMK2, AT5G40600, SAMC1, AT1G06645, AT4G14310, AT5G51510, IAA11, LOG6, DGK1, AT2G47780, AT5G61620, AT1G73930, WRKY12, AT5G06810, AT5G17500, AT3G49480, CBL1,
AT5G40270, SRS2, AT1G14990, PUB23, ABF3, AT3G15251, AT3G03040, PRK5, HMT-1, AT3G58440, AT1G35510, AT2G38350, AT3G50895, GolS2, AT4G30910, VLN1, AT5G58640, SLD1, AT3G57490, NDB2, AT1G72020, AT3G01190, AT4G18540, SESA4, MYB0,
WRI1, AT4G27510, AT3G09000, ABCC2, LOG4, AT2G45840, AT3G09590, AT2G11890, LARP6b, AT5G03995, PETC, ATL4, AT1G20770, AT4G32460, AT3G21380, AT4G00890, AT5G08090, CKB2, AT1G16220, AT3G60180, AT4G36770, AT1G72190, AT1G62950, AKR4C8, AT3G30380,
AT1G04320, AT4G11610, AT1G12050, RCF3, SIZ1, AT3G18215, AT1G23140, AT3G27416, NF-YC8, SOL1, AT1G35430, AT5G38780, AT1G48953, COR413IM1, AT1G27710, AT1G25420, AT3G22150, AT1G26930, AT2G42180, BUB3.1, MAPKKK16, AT5G43460, AT4G39195, CORI3, AT2G20170,
ERF11, AT2G13720, AT1G19530, P1R3, AT2G36895, AT5G49100, AT2G28625, AT5G23155, AT3G22100, AT3G21215, NOP10, LCR60, CYP705A18, AT3G45040, AT5G14430, AT2G41840, ATS1, AT1G06210, AT1G28390, AT5G14690, LBD1, AT3G11210, AT1G23770, AT1G59675, AT1G30550,
AT2G22690, ATERDJ3B, LCD1, AT5G25240, AT3G50640, NF-YB2, AT2G21640, AT2G22180, AT5G44660, AT3G44380, AT1G13850, DRG1, AT3G18360, AT2G46640, AT5G63180, AT1G56242, AT5G25500, HAOX2, SFR2, AT4G14615, ABCG1, AT5G12300, AT5G15190, AT1G12150, AFH1,
AT1G23890, AT4G00085, AT4G11985, AT5G46450, AT5G24155, AT1G47395, AT3G56200, AT4G25150, AT1G71080, TBL41, AT4G33905, PRA8, AT1G51540, AT4G12840, AT4G12220, PYL11, CPSUFE, AT4G28085, PSB27, AT5G59900, AT5G23350, WRKY28, CIPK15, AT2G04046, AT5G14011,
AT2G20480, TRM5, AT4G16550, AT2G16595, CAMS1, ARASP, AT1G52450, GPAT7, CLV1, AT5G65370, AT5G57310, AT3G50860, AT2G30942, RLP29, AT3G13910, ARA-2, AT4G34760, SOS2, ATSLY1, AT2G42990, GONST3, AT5G59930, CKX5, AT1G70480, AT2G46810,
AT4G14530, CYP72A11, MYB74, AT1G70150, AT2G42885, AT1G14020, AT2G42750, CMT2, AT1G54200, AT5G01030, AT3G50380, AT1G67300, AT1G61610, SR34b, AT1G01710, HR1, AT5G65440, AT4G20080, TLP9, AT5G54410, TRFL2, AT3G19620, AT5G60940, AT1G52800, FLA6,
AT4G38560, AT5G65925, AT2G01920, AT5G01570, AT2G41160, EMF1, SDS, AT4G22800, AT1G19980, AT1G75460, SHV2, AT4G12010, AT2G45720, AT2G35170, PARC6, INT1, XBAT32, CYCD3;3, GA20OX3, AT3G08680, IAA8, FHL, AT5G10740, AT2G29180, AT3G15810,
AT1G70900, AT2G35820, IQD16, AT3G52110, AT1G17360, AT3G21805, ABCE3, AT1G02813, AT4G24200, AT3G60410, EMS1, AT4G39570, PHB, MKK4, PGR5-LIKE A, TCP11, MYB41, AT2G13895, AT5G58784, UGT84B2, AT2G33510, CCP1, AT5G55180, EDA41, FMO1,
AT4G16510, AT3G56760, HPA1, bZIP3, AT3G60286, RA-5, TMM, AT1G33260, SRS6, AT1G12250, AT4G28811, AT1G07860, LEA14, KIN1, XK-1, AT4G33970, AT5G57760, AT3G24929, AT1G16560, AT5G66260, AGP2, AT1G75360, OCT5, HBT, AT3G23660,
G3Pp3, AT1G80133, AT1G50450, PMI2, SBP2, GBSS1, AT4G13860, SWI1, AT4G40030, AGL94, AT3G46700, ABCG33, AT5G39240, MIR862, AT1G67510, PIL2, AT4G16451, CYP78A7, BHLH100, ITPK1, AT3G05460, AGC2-1, HAC1, AT1G69480, SYP43,
CWINV5, AT1G06148, AT1G34040, AT4G15710, AT2G21130, AT4G26701, VAMP712, LPAT4, SDH2-2, AT3G52230, AT1G19320, DBE1, AT2G02750, AT3G60290, AT3G02390, CAX3, AT5G47380, AT1G75060, AT3G44784, CNGC4, ATXRCC1, AT1G28160, AT1G78040, AT3G62940, AT1G27880,
AT1G78560, AT5G18200, AT1G55340, AT5G62080, ERD10, AT5G42740, CYP705A30, PBRP, TKPR2, TMN7, SWEET14, GAE4, PDC2, AT1G68400, LBD13, AT3G11150, AT3G15548, AT1G16850, AT2G42560, EIF3B-2, AT3G06160, MIR164a, AT1G77770, AT5G53010, AT3G15534,
AT3G28990, AT3G62620, AT4G16180, AT3G55910, PGSIP3, B120, GulLO3, AT3G09490, AXS2, AT5G14650, BIOF, NUDT8, AT3G48390, AIR12, SDR3, AT4G38140, AT1G75070, ZIP8, AT2G42640, TET4, PUP16, CYP71A19, SEC6, AT4G27130, AT4G11560,
AT2G34186, AT5G13610, ADK, AT3G55390, ROC5, BRG3, POLA3, AT2G32487, PUT2, RTFL16, PRA7, AT1G54680, AT4G36600, AT5G64220, AT4G38060, NAP, SSI2, AT1G24090, AIG2L, AT1G65120, AT2G42910, FUT10, AT5G58880, HOT5, AT4G24790,
AT3G14380, AT1G44820, SESA2, AT2G47350, ADNT1, PDV1, LDOX, AT3G05620, AT1G01500, AT3G03680, CYSA, G3Pp4, MCA1, AT5G18180, HAG1, AT5G16800, AT1G01490, AT1G49010, AT3G60897, SESA3, RFNR2, AT1G05136, PDLP4, AT3G18210, CLS,
AT4G09432, AT5G51440, AT2G34224, AT4G35850, AT5G64130, MNP, RKF3, SS4, GBF2, AT5G50100, AT5G14370, AT3G58090, AT2G37240, ABCB23, LBD41, ALB1, AT2G29654, AT4G34380, AT1G10720, ABCB7, AT1G48840, AT5G57747, AT4G39130, AT5G09940, AT3G08636,
SS1, AT1G52790, AT4G27560, FHY1, GH3.3, AT4G31070, AT3G15909, AT2G03740, CYP71B29, AT1G52680, AT4G32295, VAB3, CIPK13, AT5G19100, AT2G21570, AT2G46930, AT2G37800, EXO70C2, AT1G67856, MIR419, AT5G56369, AT4G22050, AT2G15770, AT5G05370, AT3G57470,
AT1G16570, AT5G49770, AT1G07740, MYB27, AT3G12590, CCR2, AT3G27210, AT3G62160, AT5G50360, MYB66, AT3G54460, AT3G15010, AT1G20170, FLA17, AT3G06895, AT2G43140, AT5G22210, AT3G53390, AT1G62420, AT5G08050, AT5G57230, AT3G53840, TIR1, AT3G03280, CXIP2,
FMO GS-OX2, AT5G08350, AT1G65486, HAT2, AT5G51280, AT5G47360, MYB3R-4, AT1G56270, KIN2, AT2G36916, AT3G52302, AT4G26220, AT3G16010, NACA2, RCI2A, AT5G49110, BGAL1, AT2G45630, AT4G14260, AT3G17365, AT2G23171, AT4G26675, AT1G55170, RAB1C, AOC2,
WNK4, BUG22, AT1G11520, PGSIP6, CPNIFS, CPR5, ATI1, AT1G30290, AT1G50575, AT3G55690, P5CR, AOC3, AT5G17460, CR4, AT1G31772, AT3G63095, AT1G02816, AT1G36622, AT3G26440, AT1G79150, AT3G19740, AT4G36700, LACS1, AT3G59455, AT4G25390,
AT5G23280, CHX16, AT4G17020, AT3G18170, AT4G18680, SGA2, AT1G14205, AT2G24410, FaTA, AT1G70500, AT3G01325, ABCA7, AT1G29490, AT1G68440, IAA9, MSRB2, AT3G54500, AT5G54930, ACR1, AT1G07500, SD3, AT1G50000, MES19, PTAC12, AT4G11910,
HSFA1E, AT1G26100, AT2G45850, CRT1, AT4G30970, AT3G47540, AT1G20790, UMAMIT23, AT2G40530, HSC70-1, AT4G27740, AT3G20360, AT3G27809, MIR164c, AT1G80865, AT3G16350, AT3G57570, ABCF1, AT1G74840, AT5G15500, AT1G11620, AT5G39880, AT4G30975, AT3G03890, AT1G23840,
MIR847, AT1G06200, AT5G66770, AT1G70270, AT1G78640, AT5G58720, AT5G12850, CDKC;1, AT3G63450, AT1G55365, AT3G61980, AT2G32150, AT3G36659, AT5G47550, NAI1, AT2G34030, IIL1, AT4G28706, AT3G54520, DOF6, AT4G21010, AT5G66860, AT3G54410, TSB2, AT1G76440,
WRKY35, AT1G26490, LBD39, AT2G01810, AT1G72250, AT4G26450, AT1G11185, CYP81D7, POP1, SOT18, YSL7, AT1G15800, AT1G24320, RHM1, AT5G49435, UMAMIT11, AT3G54250, SNF7.1, MGP, AT5G40855, AT4G20362, AT1G77260, AT5G42700, AT5G06750, AT3G51230,
AT3G55570, ABCG42, AT1G20490, AT3G61755, AT1G64910, GPX6, AT2G21080, AT1G77655, DUF6, AT5G07730, MYB122, GNA1, AT4G02160, SK4, AT1G05030, AT4G18230, APX1, AT5G02530, AT5G52500, AT4G23620, AT2G47610, AT2G22400, NGA3, MYB3, AT3G04270,
scpl29, AT5G38510, AT5G10750, AT3G62080, ALPHA-SNAP2, AT2G29510, PGL34, AT5G41110, NHL25, AT2G35744, HEC2, MYB53, ERL1, GILP, LAP6, FLS6, AT5G22550, AT5G18220, AT5G39080, AT1G71500, AT5G08110, MYB63, NAC014, NAC3, AT4G05370,
SYN2, AT2G43340, ZW9, AT3G06665, AT2G21030, SCRL27, SDR4, ROP10, CYP71B22, AT1G54110, AT3G19274, MGL, AT5G51340, AT5G28500, AT2G18876, FUT4, AT1G65200, AT4G00280, CYP76C7, WOX4, AT3G09690, AT1G62863, Cpn60beta3, VIT1, PMT5,
AT4G19112, ECIP1, HB26, REV7, AT5G43450, AT1G08592, CYP722A1, HCF243, AT5G07400, AT3G46930, AT1G24147, ABI5, AT1G56150, VSR3, PAO3, ANN5, AT5G41830, AT3G46450, SBH2, TPS2, ERF1-3, AT3G10820, AT2G24360, CBL2, HMGB1,
AT5G38060, AT5G63630, ECP63, AT1G16022, AT4G19110, AT1G47380, AT1G73390, AT1G24060, AT5G58510, NS1, AT3G26720, AT5G45630, MEF20, ML4, AT2G38610, PRP1, IQD18, AT5G37350, AT5G01300, AT5G03320, AT5G23370, GAMMA CA1, TIM, AT1G78910, AT4G39040,
AT3G10595, AT2G36240, AT1G02020, SDHAF2, RKP, PAI2, AT1G18415, AT2G34620, AT1G63310, AT4G12432, AT5G45200, AT5G37710, AT5G36960, emb2735, AT4G14290, COL5, AT3G54000, EBS3, AT2G04039, AT3G15520, AT1G61790, AT5G37900, AT2G28426, DFB, AT1G20110,
AT5G51360, TUB3, UGT74E2, NF-YA9, AT2G21860, SQD1, ERF9, AT1G77200, SARA1A, AT4G02760, MSRB7, AT3G11395, AT1G15290, AT3G45730, CKA2, AT1G55175, AT5G48750, AT3G10815, TKL, AT3G10260, CRN, AT1G54500, PRP40C, AT2G37750, AT3G06440,
AT1G02074, FIM1, AT3G28220, ACP1, RCA, AT4G23420, GR1, AT1G64618, AT1G74770, AT4G11570, AT1G66090, AT1G23160, KPL, AT1G31050, AT3G56580, NYE1, AT3G05550, AT1G15175, TPS03, PSB29, APS2, ATCTH, RALFL2, ACC1, QSOX1,
AT4G10780, MYB28, AT2G35750, AT4G28440, AT1G53180, PR5, AT3G59440, AT5G43410, AT5G38810, AT3G49710, AT1G65570, AT1G66553, AT1G43980, AT1G75050, AT5G62860, AT4G33540, MYB24, AT5G26160, SIS, AT2G17860, AT5G40860, ORTHL, AT1G26795, AT3G02480, AT3G29280,
AT1G49350, NAMT1, AT4G05470, AT3G01490, DIP2, AT4G02120, AGL55, IAA30, AT2G39240, AT1G74448, AT2G37310, LECRKA4.3, APL4, AT5G47980, BTI2, DL1, NUC-L1, AT4G18815, AT3G05950, CAT7, AT5G04970, AT3G49810, GSTT1, AT5G04000, AtRZ-1c,
AT3G55520, CYP705A23, MPK2, TUB5, OVA4, AtRZ-1b, AT4G13505, AT1G20225, AT5G58520, AT1G79660, AT1G25240, AT5G14510, SPO11-2, GSTU20, AT5G11490, AT4G35110, HOS1, SPS3F, RAP2.6, AT4G16146, AT4G38790, AT1G03070, CALS5, AT3G05858, AT4G21300,
AT3G50751, MAT3, AT2G03410, AT3G02468, TRM4, AT4G25692, TOPP3, AT2G18840, AT1G48405, AT2G04050, LSF1, U6-1, AT3G05700, AT2G22760, AT2G47090, AT1G67455, AT1G20370, AT2G45610, AT5G40348, AT1G48100, NUA, AT1G68490, AT1G73170, AT5G06570, AT5G04830,
HSP18.2, AT3G05600, AT4G14270, AT1G77815, SMO2-2, AT2G45685, BGLU46, AT2G37585, AT4G38650, AT1G33950, LOX6, AT2G21830, AT1G71840, SHH1, TUA2, AT4G23432, AT2G19660, AT3G62630, OHP2, ABCG30, AT5G10120, AT4G14020, AT1G07480, AT4G16630, iqd21,
AT5G18970, AT4G19220, TBL22, U2AF35B, AT4G37850, AT4G01880, AT3G01620, AT5G48710, AT1G79060, MIR167c, AT4G01925, GSTU18, AOS, AT3G51410, PP2-B6, AT4G24090, AT4G18690, AT1G79510, AT2G31018, AT4G17280, MES10, AT1G67310, AT3G17520, BPS1, UMAMIT9,
ABCI14, AT5G27970, AT3G27360, CHX12, AT3G55240, MYB56, AT3G43110, AT1G65150, scpl50, AT1G27240, AT5G12980, AT4G13050, AT4G24300, SAG20, AT1G69910, AT3G10980, AT3G03160, RAD23C, QC, LEA4-5, AT1G65830, AT2G05500, RRP41, AT2G47880, GDH1,
AT4G23820, AT3G44716, AT1G71430, EHD2, AT4G16140, AT3G55190, TET3, BMY3, HIS1-3, GAMT1, AT2G37880, AT5G03350, AT1G15590, AT3G23740, AT1G70380, AAS, TRX5, AT3G23470, CYP79C1, AT3G22450, AT1G33170, GSL1, VAD1, OTLD1, AT2G37840,
AT3G45390, RVE2, ZFP1, KING1, AT5G13780, AT5G53820, DSK2, AT2G01510, LBD31, MIR166e, RPS11-BETA, AT5G09655, emb1507, GSTU9, AT4G39360, GRP17, TET2, AT3G57157, AT2G16890, AT3G47000, AT4G17070, SRF3, hemb2, AT3G12685, AT2G42040,
AT3G49510, AT1G72870, KDTA, AT3G03940, TRFL1, CRF3, AT4G02830, TNO1, AT4G20040, ALY1, APTX, AT3G20640, KEA3, TRFL9, MTHFR1, AT3G60920, WRKY39, XLG2, NAC102, AT5G54062, AT4G11310, AT1G71810, UPL4, NDB3, AT1G65110,
AT3G51180, LUL1, AT1G02210, TPX2, AT5G48470, AT1G16650, DEG5, AT4G32080, AT5G66590, GLIP3, AT1G10400, SCAR4, AT4G22635, AT1G48440, AT3G21781, AT1G69800, EXL6, SS3, CRY3, AT5G07360, AT5G03140, AT3G26130, AT5G03204, AT1G25360, PNM1,
AT3G24600, PAH1, AT5G42950, PLP4, AT1G15170, AT1G05870, MPK5, AT3G17120, AT5G22490, AT3G55900, AT3G57880, CRU2, GAPCP-1, PLL5, AT1G64065, SEP1, CYP72A9, AT4G02360, AT2G47844, PAP16, SUMO1, PMH1, PYL5, BAG2, PIP1B,
BAT5, AT5G65300, AT2G21380, CBL10, HMGB4, FD4, LCR44, PI4K GAMMA 1, CYP89A5, EDA6, AT3G01516, AT3G56050, SLK1, AT3G18280, SAT32, OLEO3, NAC064, AT2G07521, MIR156b, AT4G15810, BTI3, SAMBA, AT3G13680, ARF10, RACK1B_AT,
AT4G31270, AT5G46874, AT2G05753, AT2G21820, AT3G45720, AT5G58620, MYB85, HCT, AT5G43540, APC3, AT3G07195, AT5G16010, AT1G71090, NRPE7, SYP52, AT5G02420, AT3G06670, CYP707A1, AT1G66500, ERF8, TAS3b, AAE7, AT4G31360, AT3G59765, AT5G61520,
AT2G21300, EXPA11, XIH, CYCD3;2, AT3G21670, ATGSTF13, MAMI, AT4G15061, PnsB5, AT1G01390, CNGC9, AT2G37320, AT5G62900, CAS1, AT5G07570, PDS1, WIP2, AT4G39986, CYP97B3, TGG3, AT1G56500, SAG101, TIP3;1, AT2G46787, AT5G10080,
AT5G61940, RbcX1, MES5, AT1G47970, AT5G42860, ABCG5, AT5G55135, RBL, MIR169m, AT2G22241, AT1G59570, ACHT4, KLCR2, BSK3, FAB1, AT4G01245, CHX3, AT3G57600, EXPA24, scpl16, AT3G63480, AT3G32905, AT4G33080, AT5G26848, UP6,
AT4G38490, AT1G11125, AT3G58390, EDA40, AT1G73920, AT4G22217, ZWI, PIP5K9, U60.2F, AT2G38820, SRFR1, AT5G41380, HIPP27, AT4G14730, AT5G38520, AT3G03150, AT1G62160, CRF2, AT2G45990, AT5G07770, AT5G14970, IPK1, OPT3, HY2, AT1G03760,
AT4G22240, AT5G35290, AT3G47370, MIR399e, AT1G50220, EDA12, RVE8, PEX3, AT5G57460, AT3G56540, AQI, cPT4, AT4G25707, PLAT2, AT2G41800, LUP2, SCL8, AT3G19430, AT1G48210, AT1G04890, AT1G51560, RHS14, EXO70D1, MCC1, AT5G60930,
AT2G46230, AT3G59020, AT5G09995, AT3G61260, CHX20, AT5G36210, AT5G08580, AT4G39404, AT2G47830, AT4G31100, MYB98, AT3G27845, AT1G64470, ALIS5, AT5G20000, AT1G22320, HTB4, AT1G24530, AT1G72500, CML37, AT5G06980, PAC, AT5G18450, AT4G38730, AT5G02280,
HB-7, AT3G24615, AT2G03390, BRH1, AT3G56750, SUT4, AT5G19920, CRL2, AT2G32020, PQL3, SPD1, AT3G08840, AT1G75140, AT1G14120, NAC084, AT1G63860, RGF6, AT3G05830, NUDX19, AT1G66900, NAC015, AT5G51670, FNR2, AT1G75530, SPA4,
AT4G25280, CYP97A3, NAC019, WIP1, AT4G35380, INVH, FER3, AT5G20950, AT3G60910, LEA7, AT1G79950, MEE3, AT1G15150, AT5G61630, VHA-A, AT4G29560, PRA1.E, PLAT3, NRPB9B, AT3G25716, AT3G62097, MAKR2, AT2G35070, AT4G30030, AT2G33705,
AT1G04290, CIP7, UPF3, AT5G55670, AT5G53600, AT5G08505, AT1G18940, AT4G03010, BGLU18, AT5G15265, AT4G18255, AT3G03272, LRP1, AT2G43590, WNK3, AT1G20180, AT1G80530, AT1G27330, AT2G42270, AT3G25400, AT4G26680, UBC2, AT5G46440, AT1G73820, DSI-1VOC,
RARE1, AT1G21940, AT3G48230, AT5G21050, AT1G52510, AT5G05720, AT2G47115, AT1G55535, DUO1, AT2G16230, AT3G49115, AT1G15810, ALD1, AT4G01410, PDF1.4, CDC27a, AT3G48550, PRF3, AT1G78030, AT5G55960, AT1G02990, AT4G37510, AT4G24015, XBAT33, AT1G76240,
SWEET16, AT2G28220, AT3G10080, AT3G58220, ATG18C, AT1G76220, TSPO, AT5G16420, AT2G27670, AHG1, SNRK2.7, LCR32, J20, GBF3, AT4G32530, AT5G19950, AT5G14260, AT4G27840, AT1G19310, GA3OX3, MYB26, PLMT, AT2G38970, AT5G15240, AT4G12850,
MAP1B, AT3G62070, AT1G71710, AT5G65380, PP2-A15, RHS18, CRA1, CPK6, VTC4, AT1G48120, AT1G53560, NUDT16, AT5G28010, AAH, UMAMIT40, AT1G69150, AT3G61610, AT4G14415, AT2G05910, ABCG13, PEN2, PAHX, AT2G20710, ZIP4, ABC4,
MIR393b, AT2G43620, MEB2, AT2G27560, AT5G15950, PIRL4, AT1G20100, AT1G74780, PSBR, AT3G16310, RPS13A, AT3G54740, AT5G40410, ARPC3, AT3G45050, AT2G25530, PDLP3, ETC1, AT1G27595, NP3, BBX8, AT3G15240, AT5G51370, NF-YA6, AT1G72690,
RPT1A, SAUR36, AT5G05570, AT5G05240, TBL10, FBH3, AT4G30900, ZIP9, AT5G61820, AT1G68670, SKP2A, AT1G50080, AT4G31280, AT3G09620, NTMC2T4, GSTU14, JAZ3, RD20, JAZ8, AT3G56020, AT1G53542, GATA19, PRA1.A2, AT3G10350, AT1G06610,
AT1G54575, AT5G09760, GALS2, AT1G67360, AT1G01260, ALL1, CYP83A1, XTH8, GLYI8, AT3G03845, ABCB21, NF-YC11, PFL, GRH1, AT4G03420, AT4G11580, AT5G22470, AT2G01275, AT3G60328, TPR7, KUP5, TPPF, AT1G62490, AT1G21920, AT4G15460,
AT1G69252, AT4G22290, AT5G19340, AT5G35450, AT5G59080, AT2G01023, NUDX25, OBF5, HMGA, PUX4, AT5G58495, AT2G47200, DMP2, RLP57, AT2G12875, AT4G25550, AT1G72140, AT2G43180, PUT5, AT1G22870, AT1G72760, AT1G70750, AT1G80245, JAL34, IAA14,
AT5G19720, AT3G22070, AT5G66580, AT3G51940, IPT7, AT2G46493, BGLU16, EIN3, AT4G30350, MTHSC70-2, AT3G27025, AT1G19110, EMB3101, AT3G54400, AT1G64430, HB20, STE14A, AT2G39805, AT2G40460, RNR2A, ATH13, SLAH1, AT5G22160, PDX1.2, CSLA01,
ASE3, AT2G47560, AT5G59070, AT3G26890, AT5G61997, AT3G10986, AT1G75180, AT5G17700, SYP132, CYP71A24, AT5G53380, ABCF2, AT3G22121, PUM20, AT2G34280, AT5G64780, MTM1, UBC34, LSU3, ISA1, AT1G12160, AT3G25715, AT5G14980, AT3G55573, ORA47,
IMPL2, AT5G66985, AT3G08990, RNEE/G, AT1G09650, AT1G72100, ASL1, ELI3-1, AT3G12385, AT2G01130, RABA4B, AT1G04560, CAX7, NTL9, ETFQO, AT3G57280, HAT14, AT1G14330, RR10, PSY1, AT1G25230, AT1G07160, AT5G15570, AT3G09480, AT5G08510,
BOR5, AT5G66090, AT4G11950, AT3G08930, CER1, SIG4, AT3G58410, AT2G05160, AT1G55630, APK4, SDE3, PLP1, AT4G01910, SNRK2.3, LTP3, AT1G73885, AAPT2, ABIL1, AT1G73875, AT3G55590, BOA, AT5G42591, AT1G22520, CHY1, AT4G32105,
AT5G44950, MAN7, AT5G03810, AT5G49610, AT3G15290, AT4G01335, AT4G24480, AT1G79630, AT4G16560, AT5G23610, AT2G35733, AT2G43610, AT3G17250, MAPR4, AT1G30130, NF-YC10, FER4, AT2G40745, AT5G22355, DAR2, ABCG41, DJ1D, ENH1, AT5G47900, AT5G17000,
SCRL26, AT1G15045, AT3G24860, NFXL2, FAB1A, AT4G40011, AT4G03505, AT1G10640, GTE2, AT3G31051, NAC024, AT3G07820, ABCD1, RIBA2, KAI2, AT5G58210, AT1G13570, AT3G58820, PEX11D, CK1, PSAH2, SCPL9, AT5G48640, AT3G17530, G18E,
AT5G27730, AT5G26617, AT1G11915, CFM2, NAC049, AT2G19320, AT1G18270, AT5G24980, AT4G40070, YCF37, AT1G05340, AT4G11216, AT2G18340, AT1G07020, GTE3, AT2G47640, AT4G26830, ATS9, AT1G05840, TOR1, AT1G19490, COL2, AT1G70505, AT1G23170, AT4G26910,
GLN1;5, NAP7, AT3G56350, PAR2, AT5G18920, MEE40, AT2G44940, MIR826a, LIP2, TIL, BGLU32, ATXR5, PIMT2, SIP3, AT4G36820, AT4G00030, AT4G25719, MYB90, PAPS2, MSL4, AT3G02960, AT3G48510, AT3G59190, AT3G04250, AT1G53110,
AT4G21020, AT3G13040, AT5G33399, AT2G36130, RABA5E, AT5G43120, TRP1, AT5G44080, HPT1, AT1G63110, AT5G59480, AT2G39260, FBX2, AT3G49830, AT2G17140, MYB77, AT2G45290, AT5G55040, AT3G57620, AT3G24450, AT4G31080, AT1G11230, AT3G12502, AT4G01400, AT4G34090,
SDG40, POD1, SEF, APT5, AT5G20740, PSBTN, RFR1, SKIP2, AT3G19615, AT1G53600, AT3G59350, AT2G31930, SIB2, SWN, EMB1793, SNRK2.5, PYRB, OVA9, AT1G66110, AT5G18460, AT2G36580, LOG3, AT4G35140, AT1G28080, AT2G44578,
AT5G42290, AT4G12690, AT1G66480, AT5G04250, ETP1, GRF1, AT1G22750, AT5G20600, AT1G31950, AT1G22060, NHX3, AT3G27680, AT4G37420, AK-HSDH I, AT3G29636, AT5G40800, MAN1, ATTPPA, VIM4, EXPA2, AT5G35660, AT1G28030, AT1G70220, AT5G48675, MBD8,
AT3G43400, AT1G14940, FUT2, MIR158b, ACX5, AT5G05530, AT1G28540, AT2G35747, MOS11, AT5G65920, AT5G21110, AT3G03130, AT3G54804, AT1G16750, PIN4, AT5G17795, ACT2, AT3G53170, AT2G46535, AT3G58430, TLP-3, UBP20, AT4G15140, IRX14-L, TUA4,
AT1G14549, AT2G27410, PGSIP4, AT3G09140, AT2G42955, AT3G56210, AT2G26450, AT3G21470, AT5G65205, MKK9, CKX4, RPL4, AT2G42720, AT1G62870, AT1G77750, AT1G36920, AT3G44100, AFP3, AT5G59060, AT2G34655, LBD42, CYP702A3, AT1G44941, AT1G33360, AT3G60690

Regulon: BIM2 binding targets
Family: bHLH
Product: BES1-interacting Myc-like protein 2
GEO sample: GSM1925749
